GO term: locomotory behavior
Species: Rattus norvegicus
Database: Gene Ontology annotations
Description: The specific movement from place to place of an organism in response to external or internal stimuli. Locomotion of a whole organism in a manner dependent upon some combination of that organism's internal state and external conditions.
Identifier: GO:0007626
Synonyms: behavior via locomotion; locomotion in response to stimulus; locomotory behavioral response to stimulus; locomotory behaviour; locomotory behavioural response to stimulus
Parent terms: is a behavior
Child terms with annotated genes: adult locomotory behavior (114); locomotion involved in locomotory behavior (10); locomotory exploration behavior (25); swimming behavior (12); locomotor rhythm (20); walking behavior (61)
Aspect: biological process
Evidence codes: IBA biological aspect of ancestor; IDA direct assay; IEA electronic annotation; IMP mutant phenotype; ISO sequence orthology; ISS sequence or structural similarity

Genes annotated directly (27):
- Abat (4-aminobutyrate aminotransferase): involved in, IMP PMID:7945972
- Adcy8 (adenylate cyclase 8): involved in, ISS; ISO
- Adora2a (adenosine A2a receptor): acts upstream of or within, ISO | involved in, IMP PMID:12827647
- Aph1b (aph-1 homolog B, gamma secretase subunit): involved in, IMP PMID:15721236
- Aplp2 (amyloid beta precursor like protein 2): acts upstream of or within, ISO | involved in, IEA
- App (amyloid beta precursor protein): acts upstream of or within, ISO | involved in, ISS; IEA
- Avp (arginine vasopressin): involved in, IMP PMID:18786571
- Cntn1 (contactin 1): involved in, IEA; ISO
- Dbh (dopamine beta-hydroxylase): acts upstream of or within, ISO | involved in, ISO
- Drd1 (dopamine receptor D1): acts upstream of or within, ISO | involved in, IMP PMID:16377433; ISO
- Drd2 (dopamine receptor D2): acts upstream of or within, ISO | involved in, IMP PMID:16530737; IEA; ISO
- Gal (galanin and GMAP prepropeptide): involved in, IMP PMID:29210146
- Gpr52 (G protein-coupled receptor 52): acts upstream of or within, ISO | involved in, ISO
- Grm6 (glutamate metabotropic receptor 6): involved in, IEA; ISO
- Htr2c (5-hydroxytryptamine receptor 2C): involved in, IEA
- Lmx1a (LIM homeobox transcription factor 1 alpha): acts upstream of, ISO | involved in, IEA
- Lmx1b (LIM homeobox transcription factor 1 beta): acts upstream of, ISO | involved in, IEA
- Nr3c2 (nuclear receptor subfamily 3, group C, member 2): involved in, IMP PMID:30171933
- Nrg1 (neuregulin 1): acts upstream of or within, ISO | involved in, IDA PMID:20734425; IEA
- Oprk1 (opioid receptor, kappa 1): involved in, ISS; IEA; ISO
- Ppp1r1b (protein phosphatase 1, regulatory (inhibitor) subunit 1B): acts upstream of or within, ISO | involved in, IDA PMID:22952905; IBA
- Qrfp (pyroglutamylated RFamide peptide): involved in, ISS; IBA; IEA; ISO
- Rasd2 (RASD family, member 2): acts upstream of or within, ISO | involved in, ISS; IEA; ISO
- Reln (reelin): acts upstream of or within, ISO | involved in, IMP PMID:12670697; IEA
- Slc6a4 (solute carrier family 6 member 4): involved in, IDA PMID:12220705
- Sod1 (superoxide dismutase 1): acts upstream of or within, ISO | involved in, ISS
- Strn (striatin): involved in, IMP PMID:10413453

Genes annotated directly: acts upstream of or within, ISO (90):
Adcy5, Adra1b, Aldh1a3, Als2, Apba1, Apba2, Asl, Astn1, Atp1a3, Atp2b2, Atp7a, B4galt2, Bahcc1, Bsx, Cacna1b, Cacna1e, Calb1, Cdh23, Celsr1, Chd7, Chrna3, Chrna4, Chrnb2, Chrnb4, Ckap5,
Ddhd2, Drd3, Dscam, Elavl4, Elp6, Espn, Etv5, Fezf2, Fig4, Fshr, Gaa, Gmfb, Gnao1, Gpr88, Gprc5b, Gprin3, Grm5, Hexa, Hexb, Hprt1, Hspa12a, Htt, Idua, Klhl1, Lrrtm1,
Mcoln3, Meis1, Minar2, Myo15a, Myo6, Naglu, Nav2, Negr1, Nkx2-1, Npas3, Npy1r, Olfm2, Oprm1, Pak5, Pak6, Pcdh15, Pde1b, Penk, Pex13, Pitx3, Prkn, Rogdi, Scn8a, Selenop, Shank3,
Slc18a2, Slc22a5, Slc6a3, Slurp1, Snap25, Sobp, Sod2, Spg21, Tal1, Th, Uba6, Vps13a, Wdr47, Zdhhc8, Zfp385a

Genes annotated directly: involved in, ISO (9):
Abca2 Cntnap2 Git1 Grm1 Lrrc15 Pten Slc1a1 Tmbim4 Tuba1a

Shown not to apply (2):
- Drd3 : acts upstream of or within, ISO
- Prkn : acts upstream of or within, ISO

Further genes annotated to more specific terms (161):
Abhd12 Abl2 Adam22 Adgrl3 Agtpbp1 Alk Ankfn1 Ap3b2 Apoe Arcn1 Arrb2 Atg7 Atp1a2 Atxn1 Bace1 Bax Bcl2 Bloc1s5 Bloc1s6 Borcs7 Btbd9 Cacna1a Cacna1c Cacnb4 Casp3
Ccnd2 Cend1 Chat Chl1 Ciart Clcn3 Cln8 Cnp Cntn2 Crbn Crh Crhr1 Cstb Ctns Cwh43 Cxcl12 Dab1 Dlg4 Dmbx1 Dmd Dmrt3 Dpp4 Drd4 Efnb3 Egr1
En1 Enpp1 Epha4 Eps8 Fbxo41 Fgf12 Fgf14 Fkrp Fmr1 Foxa2 Fxn Fzd4 Gad1 Gbx1 Gigyf2 Gip Glra1 Glrb Gpr37 Grin1 Grin2d Grn Hipk2 Hoxb8 Hoxd10
Hoxd9 Htra2 Id2 Ido1 Igf1 Inpp5f Kalrn Kcnd2 Kcnj10 Kcnma1 Large1 Lgi4 Lrrk2 Lsamp Mapk10 Mapt Mc3r Mecp2 Mir23a Mir96 Mta1 Mup4l1 Myg1 Myo5a Ncoa2
Ncor1 Ndufs4 Ngf Nlgn2 Nms Npas2 Npc1 Npy2r Nr4a2 Ntan1 Ntf4 Ntsr1 Oprd1 Otog Otop1 Oxr1 Pafah1b1 Park7 Pbx3 Pdyn Pln Pmp22 Pnoc Ppp3cb Ppt1
Prex2 Prkce Psap Pum1 Rcan1 Rcan2 Rnf170 Scn1a Sez6 Sez6l Sez6l2 Shank2 Slc25a46 Slc30a4 Slc4a10 Slc4a7 Slitrk6 Snca Sncg Spg11 Sptbn4 Tbce Tmod1 Tnr Trh
Trmt1l Tsc1 Tshr Ube3a Uchl1 Uchl3 Ulk4 Usp2 Zfp212 Zic1 Zmpste24
